L-phosphoserine phosphatase activity (GO:0036424)
Homo sapiens, miEAA, GO Annotations indirect mature

microRNAs (17):
- hsa-miR-340-5p
- hsa-miR-296-3p
- hsa-miR-1208
- hsa-miR-483-5p
- hsa-miR-496
- hsa-miR-3163
- hsa-miR-7856-5p
- hsa-miR-4729
- hsa-miR-4444
- hsa-miR-1304-3p
- hsa-miR-3658
- hsa-miR-3691-3p
- hsa-miR-16-5p
- hsa-miR-1303
- hsa-miR-5696
- hsa-miR-6760-3p
- hsa-miR-122-5p
